Organism: Homo sapiens
Source: Enrichr library MAGNET 2023
Set type: genes differentially expressed in disease samples or models against controls
Resource: https://magnet-winterlab.herokuapp.com/

Genes (425):
ABCB4, ABCC5, ABCD4, ACBD3, ACBD4, ACIN1, ACOT1, ACOT11, ACOT2, ACTN1, ACTN4, ADPGK, ADRB1, AGAP1, AKT1, ALAD, ALAS2, ALDH16A1, ALDH3B1, ANKHD1, ANO6, ANP32A, AQP1, ARGLU1, ARHGAP39,
ARHGEF2, ARID4A, ARPC1B, ARPC4, ASRGL1, ATAD3A, ATG5, ATP13A1, ATP13A2, ATP8A1, ATXN2L, ATXN7L3B, AVPI1, AXL, BCAT2, BET1L, BLVRA, BRD2, BRD3, BRD9, C2, CAMP, CASC3, CASP1, CCDC125,
CCDC34, CCNL1, CCR3, CD300E, CD300LF, CD82, CDC42EP2, CDK11B, CDK14, CDV3, CEACAM16, CEBPZ, CELA1, CHD4, CHD7, CHD8, CHKB, CHST15, CLEC2D, CMBL, CNDP2, COCH, COG7, COL11A2, COL1A2,
CPLX2, CREG1, CRIP2, CSDE1, CSNK1E, CSNK1G2, CSRP1, CTSE, CWC25, CYFIP2, DDIT4, DDX55, DEK, DENND1A, DENND4B, DHRS11, DHX15, DLEU2, DNAJB13, DNAJC5, DNASE2, DNM2, DNMT3A, DST, DTX3L,
DYSF, ECE1, EHMT2, EIF2S2, EIF3A, EIF4G3, ELF1, ENPP1, EPN1, EPOR, EPRS1, ERICH1, ETFB, EVL, EXT1, FAM114A2, FAM133B, FAM168A, FAM53B, FBLIM1, FCGRT, FCRL1, FECH, FERMT2, FHOD1,
FILIP1L, FKBP5, FLII, FLYWCH1, FYN, GAB3, GABARAPL1, GALNT6, GCLM, GFRA2, GGNBP2, GIGYF1, GKAP1, GLG1, GLRX5, GNB2, GPATCH4, GPSM3, GRB2, GRINA, GSK3A, GSK3B, GTF2IRD1, GYPA, HAP1,
HCLS1, HDLBP, HEBP1, HELZ, HEMK2, HEXA, HIP1, HIPK2, HLTF, HMBS, HMGN5, HMOX1, HNRNPA0, HNRNPUL2, HS3ST2, HSP90AB1, HTATIP2, HYCC1, ID2, IFI35, IFNAR1, IGF1, IGFBP7, IGSF8, IL18,
IL6R, IMPDH1, INF2, IRF8, ISOC1, ITGAD, IVD, JUP, KCNA2, KCNJ16, KDM2A, KDM6B, KEAP1, KIF23, KIF5B, KLF7, LAP3, LARP1, LARP1B, LARP7, LAS1L, LCN2, LEPROT, LIG1, LIPA,
LPCAT1, LPIN2, LRP1, LRRC45, LTB, LTF, LUC7L3, MAFG, MAGT1, MAML3, MAN2B1, MAP2K7, MARK2, MED16, MERTK, METTL1, MIIP, MINK1, MLLT1, MPHOSPH8, MPZL1, MRAP, MRC1, MTA3, MTDH,
MVP, MYO10, NAGK, NAGLU, NCOA4, NCOR1, NEU1, NFATC3, NFE2L1, NFKB2, NKAP, NLRC4, NMT1, NOD1, NOP58, NPEPPS, NR1H3, NRGN, OGDH, OPA3, PABPN1, PAOX, PAQR9, PARVG, PCOLCE2,
PCYOX1, PDAP1, PDCD2L, PDE4B, PECAM1, PHB1, PHF21A, PIAS4, PITPNM1, PKP4, PLA2G15, PLD3, PLEKHB2, PLEKHM1, PLEKHM2, PLVAP, PLXNA1, PNN, PNPLA2, POLR1G, POR, PPARG, PPARGC1B, PPFIBP2, PPT2,
PPWD1, PRDX1, PRDX2, PRKACB, PRKAR2A, PRP4K, PRPF38B, PRRC2A, PSIP1, PSMD4, PSMD7, PSMF1, PTPN1, PTPRCAP, PUM1, PURB, RAD23A, RALBP1, RAP2B, RAPGEF6, RBBP6, RBM25, RBM39, RCC1, RGS3,
RHD, RNF149, RNF166, RNF20, RNPEPL1, ROCK1, RP9, RSRC1, RSRC2, RXRA, S100A8, S100A9, SAC3D1, SCARB1, SCRIB, SDC3, SEC62, SESN2, SF3B2, SFXN1, SFXN2, SH3BP2, SH3BP5, SH3GL1, SIGLEC1,
SIPA1L1, SIRPA, SLC12A7, SLC16A10, SLC16A9, SLC29A1, SLC3A2, SLC43A2, SLC43A3, SLC44A2, SLC48A1, SLC4A1, SLC6A6, SLC9A8, SLTM, SLU7, SMOX, SNED1, SNRNP27, SNUPN, SNX11, SNX24, SPIC, SPOP, SREBF1,
SRRM1, SRSF11, SRSF12, SSRP1, STAB2, STAT1, STAT3, STIM1, STK17B, STK39, STK40, STX16, TAF3, TBC1D13, TBC1D4, TBCEL, TCEA1, TCF25, TCF3, TCF7L2, TCIRG1, TCOF1, TECPR2, TEF, TEX264,
TGM2, THOC2, THRA, TIRAP, TK2, TMCC2, TMEM106A, TMEM141, TMEM14C, TMEM208, TMEM222, TMEM26, TMEM50A, TMPPE, TNRC6A, TOP1, TOPORS, TPCN2, TRA2B, TREML4, TRIM56, TRRAP, TSN, TTC38, UAP1L1,
UBE2O, UBQLN1, UBXN2A, UNC5A, UPF3B, VASN, VASP, VAV1, VCAM1, VCP, VNN3P, WBP4, WDFY4, XAF1, YLPM1, YTHDC1, ZBTB12, ZBTB4, ZC3H13, ZFP91, ZMYND8, ZRANB1, ZRSR2, ZRSR2P1, ZZEF1

Gene set: Kupffer Cells & Spleen & Lung MΦ 3 Lavin Et Al. 2014
